# TFIIB-class transcription factor binding

Organism: Bos taurus
Source: Gene Ontology annotations
Aspect: molecular function
Evidence codes: IEA electronic annotation

Binding to a general RNA polymerase II transcription factor of the TFIIB class, one of the factors involved in formation of the preinitiation complex (PIC) by RNA polymerase II.

Genes annotated directly (2):
- ESR1 (estrogen receptor 1): enables, IEA
- FOXF2 (forkhead box F2): enables, IEA

Identifier: GO:0001093
Parent terms: is a RNA polymerase II general transcription initiation factor binding
